# PD182858

Organism: Homo sapiens
Source: Probes & Drugs

Targets (16):
- GABRP (gamma-aminobutyric acid type A receptor subunit pi): biochemical pActivity 5.38
- GABRQ (gamma-aminobutyric acid type A receptor subunit theta): biochemical pActivity 5.38
- GABRB1 (gamma-aminobutyric acid type A receptor subunit beta1): biochemical pActivity 5.38
- GABRD (gamma-aminobutyric acid type A receptor subunit delta): biochemical pActivity 5.38
- GABRG3 (gamma-aminobutyric acid type A receptor subunit gamma3): biochemical pActivity 5.38
- GABRA2 (gamma-aminobutyric acid type A receptor subunit alpha2): biochemical pActivity 5.38
- GABRA4 (gamma-aminobutyric acid type A receptor subunit alpha4): biochemical pActivity 5.38
- GABRA3 (gamma-aminobutyric acid type A receptor subunit alpha3): biochemical pActivity 5.38
- GABRG2 (gamma-aminobutyric acid type A receptor subunit gamma2): biochemical pActivity 5.38
- GABRB2 (gamma-aminobutyric acid type A receptor subunit beta2): biochemical pActivity 5.38
- GABRA1 (gamma-aminobutyric acid type A receptor subunit alpha1): biochemical pActivity 5.38
- GABRE (gamma-aminobutyric acid type A receptor subunit epsilon): biochemical pActivity 5.38
- GABRA6 (gamma-aminobutyric acid type A receptor subunit alpha6): biochemical pActivity 5.38
- GABRG1 (gamma-aminobutyric acid type A receptor subunit gamma1): biochemical pActivity 5.38
- GABRB3 (gamma-aminobutyric acid type A receptor subunit beta3): biochemical pActivity 5.38
- GABRA5 (gamma-aminobutyric acid type A receptor subunit alpha5): biochemical pActivity 5.38
